Organism: Homo sapiens
Source: Enrichr library Enrichr Submissions TF-Gene Coocurrence
Set type: genes that most often occur with a transcription factor in gene lists submitted by users
Resource: http://amp.pharm.mssm.edu/Enrichr

Genes (299):
ABCA1, ABTB3, ADARB2, ADCY1, ADCY2, ADGRL2, ADGRL3, AFF3, AKAP12, AKAP6, ANK1, ANK2, ANK3, ANKS1B, ASIC2, ASTN2, ATP2B2, ATP8A2, ATRNL1, AURKB, AUTS2, BCL11A, BCL11B, BDNF, BHLHE40,
BMP7, BMPER, CACNA1A, CACNA1C, CACNA1E, CACNA2D1, CACNA2D3, CACNB2, CADM1, CADM2, CADPS, CADPS2, CALN1, CAMK1D, CAMTA1, CDH13, CDH19, CDH4, CDH6, CDH8, CDK14, CDKN1A, CELF2, CELSR1, CHD6,
CHL1, CHRM3, CLSTN2, CNTN4, CNTNAP2, COBL, COL23A1, COL5A1, CSMD1, CTNNA3, CTNND2, CXCL12, CXCR4, CYP26B1, DAB1, DCC, DCLK1, DDR2, DGKI, DLC1, DLG2, DLGAP1, DLGAP2, DMD, DNM3,
DPF3, DPP10, DPP6, DPYSL2, EBF1, EDIL3, EDNRB, EFNA5, EGFR, EGR1, EGR3, ELMO1, EPHA4, EPHB1, ERBB4, ERC2, ESRRG, FAT3, FGF1, FGF12, FGF14, FGFR1, FGFR2, FHL2, FHOD3,
FLRT2, FOS, FRAS1, FRMD4A, FSTL4, FZD9, GABBR2, GALNT17, GAP43, GAS7, GFRA1, GFRA2, GLIS3, GPC6, GRIA1, GRID1, GRIK2, GRIK3, GRIN2A, GRIN2B, GRM7, GSN, HDAC9, HECW1, HHAT,
HIVEP3, HOOK1, ID4, IGFBP5, IGSF21, IQGAP2, ITPR1, KALRN, KCNB1, KCND3, KCNH1, KCNK2, KCNMA1, KCNQ5, KIAA1217, KIF26B, KIRREL3, KLF12, LDB2, LGALS12, LGALSL, LHFPL3, LPAR1, LPL, LPP,
LRIG1, LRP1B, LSAMP, LTBP1, MAGI1, MAGI2, MAPK10, MECOM, MEF2C, MEIS2, MGLL, MLF2, MRTFA, MYLK, MYRIP, NAV2, NBEA, NCALD, NCAM1, NCKAP5, NCOA3, NDRG4, NEBL, NEDD4L, NEGR1,
NFIA, NFIB, NGEF, NKAIN2, NLGN1, NPAS2, NPAS3, NPPC, NPR3, NR4A2, NR4A3, NRCAM, NRG1, NRN1, NRP1, NRXN1, NRXN3, NTM, NTN1, NTRK2, NTRK3, OPCML, PBX1, PCDH7, PCDH9,
PCDHB16, PCDHGA5, PDE10A, PDE1C, PDE3A, PDE4B, PDE4D, PDZD2, PDZRN3, PHACTR1, PIK3R1, PKN1, PKNOX2, PLCB1, PLCB4, PLPP3, PLXDC2, PLXNA4, POLR2D, PPP2R2B, PRG2, PRKCA, PRKCB, PRKCE, PRKG1,
PRKN, PROX1, PSD3, PTP4A3, PTPRD, PTPRM, PTPRN2, PTPRT, PXDN, RAP1GAP, RAP1GAP2, RARB, RASGRF2, RBFOX1, RBMS3, RCAN2, RELN, RGS4, RGS7, RIMS1, ROBO1, ROBO2, RORA, RUNX1, RUNX1T1,
RYR2, SDK1, SDK2, SEMA3A, SEMA5A, SEMA6A, SEMA6D, SERPINB8, SFRP1, SGK1, SHANK2, SLC1A2, SLC24A3, SLC4A4, SLC8A1, SLIT2, SLIT3, SNCA, SORBS2, SORCS1, SORCS2, SORCS3, SOX5, SOX6, SPOCK1,
ST3GAL1, STXBP6, SYNE1, SYT1, TENM1, TENM2, TENM4, TESC, THBS1, THRB, THSD4, TINAGL1, TMEM132D, TMTC1, TNS1, TRPM2, TRPM3, TSHZ2, TSPAN18, VAV3, VCAN, ZBTB16, ZBTB20, ZFPM2

Gene set: RGS6
